Hypopigmentation MP:0005408
Mus musculus, Enrichr library MGI Mammalian Phenotype Level 4 2024

Set type: genes associated with a phenotype
Resource: http://www.informatics.jax.org/

Genes (24):
- Aebp2 (AE binding protein 2)
- Atox1 (antioxidant 1 copper chaperone)
- Atp7b (ATPase, copper transporting, beta polypeptide)
- Bcl2 (B cell leukemia/lymphoma 2)
- Fig4 (FIG4 phosphoinositide 5-phosphatase)
- Gli3 (GLI-Kruppel family member GLI3)
- Kitl (kit ligand)
- Lyst (lysosomal trafficking regulator)
- Magoh (mago homolog, exon junction complex core component)
- Mbtps1 (membrane-bound transcription factor peptidase, site 1)
- Mitf (melanogenesis associated transcription factor)
- Myo5a (myosin VA)
- Pah (phenylalanine hydroxylase)
- Pax3 (paired box 3)
- Pax6 (paired box 6)
- Pcbd1 (pterin 4 alpha carbinolamine dehydratase/dimerization cofactor of hepatocyte nuclear factor 1 alpha (TCF1) 1)
- Rab27a (RAB27A, member RAS oncogene family)
- Sema3c (sema domain, immunoglobulin domain (Ig), short basic domain, secreted, (semaphorin) 3C)
- Slc24a5 (solute carrier family 24, member 5)
- Slc45a2 (solute carrier family 45, member 2)
- Sox10 (SRY (sex determining region Y)-box 10)
- Tbx19 (T-box 19)
- Tyr (tyrosinase)
- Vps33a (VPS33A CORVET/HOPS core subunit)
